Organism: Rattus norvegicus
Source: Rat Genome Database disease ontology annotations
Evidence codes: IEP expression pattern; ISO sequence orthology

Genes annotated directly (8):
- Cdkn2a (cyclin-dependent kinase inhibitor 2A): ISO PMID:16998595; ISO PMID:18192968
- Cdkn2a_v1: ISO PMID:16998595; ISO PMID:18192968
- Chek2 (checkpoint kinase 2): ISO PMID:11875739
- Fhit (fragile histidine triad diadenosine triphosphatase): disease progression, ISO PMID:16608079
- Mlh1 (mutL homolog 1): ISO PMID:15870899
- Msh2 (mutS homolog 2): ISO PMID:15870899
- Tp53 (tumor protein p53): IEP PMID:30514679; ISO PMID:16033093
- Tp73 (tumor protein p73): ISO PMID:11720444

Further genes annotated to more specific terms (11):
Akt1 Cdc25a Cdc25b Cdc25c Mmp13 Nos3 RT1-Bb RT1-CE15 RT1-CE16 RT1-Db1 Sfn

Disease: Vulvar Neoplasms
Tumors or cancer of the VULVA.
Identifier: DOID:9005804
Synonyms: neoplasm of vulva; vulval neoplasm; vulva neoplasm; vulva neoplasms; vulvar neoplasm; vulvar tumor
Parent terms: is a vulvar disease; is a Female Genital Neoplasms
Child terms with annotated genes: vulva cancer (12)
